# MP_ACRANIA

Organism: Mus musculus
Source: MSigDB 2026.2.Mm, Mammalian Phenotype Ontology

complete or partial absence of a skull; usually associated with anencephaly

Members (13):
Alx1 Apc Foxh1 Frem2 Hhat Hic1 Lmo4 Marcks Myo10 Scube1 Tcof1 Tfap2a Tmem161b

Exact source: MP:0003104
